# Jun (Jun proto-oncogene, AP-1 transcription factor subunit) (part 1 of 2)

Organism: Rattus norvegicus
Source: TFLink, small- and large-scale evidence

Targets (7120):
Primpol, Sox6, Tnks, Fam50b, Ltbr, Topbp1, Fgfr3, Wnt4, Gtf3c1, Pgm2l1, Ntmt1, Tanc2, Mbip, Gmnn, Dusp6, Gabpb1, Bloc1s2, Zfp142, Lca5, Calr3, Prkcg, Bod1, Ca2, Trnt1, Slc10a3,
Sdhaf2, Zfp653, Ubr2, Qrich1, Slc30a4, Cherp, Lgmn, Dera, Alkbh8, Iars2, Ppp2r5e, Zbtb7a, Csnk2b, Fzr1, Zfp292, P4ha1, Golph3l, Pik3r3, Ipo5, Cdk5rap2, Fastk, Tuba3a, Pxmp4, Inpp5e, Slc33a1,
Ciart, Pigy, Xpc, Arl16, Hnrnpr, Hcfc1r1, Paip2b, Ufm1, Ppp2r3c, Ccnt2, Slc35a3, Agpat4, Mrpl1, Lrrc49, Smchd1, Sae1, Gna13, Pcp4l1, Rasa3, Psmd1, Snx33, Mad1l1, Egln2, Rtn3, Gfus,
Ncor2, Triqk, Lyset, Rchy1, Pzp2, Serpina3m, Xrcc6, Actr5, Mllt1, Zdhhc13, Ccdc12, Serf2, Etv5, Opa1, Tmem175, Lmbr1l, Gcc1, F11, Nsa2, Morn3, Prlr, Dennd5a, Babam2, Ankrd53, Pdcd7,
Vasp, Bpi, Gemin6, Cep55, Prpf31, Rrp7a, Tctn1, Tlcd1, Cep43, Cep350, Znrf2, Hspbap1, Or1e32, Gpr39, Rab21, Necap1, Avpi1, Lysmd1, Ttll13, Cln8, Mpv17, Sumo3, Shc1, Psmg3, Mcm9,
Hace1, Rai14, Oard1, Edc3, Abhd11, Ddx10, Masp1, Vamp7, Tmcc3, Zbtb11, Sapcd2, Hddc3, Pno1, Adrb2, Insr, Sema4b, Tchp, Dennd6b, H2az1, Erg28, Snx17, Nfic, Mob1a, Ctbp1, Rnf103,
Mrtfa, Dtd1, Hdac8, Serpina1, Tgif2, Xrn1, Vps26a, Utrn, Etv1, Rbm10, Cp, Upb1, Cbl, Wdr36, Stard6, Aldh7a1, Usb1, Wdr97, Lrwd1, Itprid2, Abcb4, Rnf14, Insig1, Cyp2b3, Mrps12,
Spata9, Galnt11, Exosc5, Vhl, Arhgap24, Hnrnpa2b1, Kif16b, Bst2, Rfk, Aar2, Rpl27a, Dnajc1, Tsacc, Ifit2, Kdelr2, Ppp2r5b, Tvp23b, Mrpl19, Uspl1, Commd3, Prelid1, Lsm12, Zkscan5, Zfand5, Hus1,
Rpusd3, Dusp1, Thrap3, Sdc1, Myo1e, Agxt, Scn4b, Hipk3, Mrpl54, Qki, Srd5a1, Dnajb2, Mapkbp1, Rexo5, Fam107b, Uchl5, Ndufa9, Brox, Ppil2, Bud23, Dpyd, Gpld1, Erc1, Amd1, Ppie,
Ccdc86, Ddx19b, Mief1, Kif5a, Oip5, Arl4a, Snx18, Il6r, Etnk2, Sh3glb1, Oxnad1, Tsen2, Eif3c, Rab32, Vps37b, Ppp1r15b, Zbtb37, Orai2, Chfr, Tafa2, Mafa, Pcid2, Pik3ap1, Acmsd, Cyp1a2,
Ergic3, Raf1, Nop16, Rarg, Eepd1, Sorbs3, Ncdn, Ttc21a, Bmp2, Gadd45b, Ric1, Tgfbr2, Ascc1, Sbno1, C8h15orf61, Creg2, Hnrnph3, Swsap1, Mrps15, Sardh, Cilp2, Nrg4, Polr2k, Rrp1, Dnajc8,
Arhgdia, Bcl2l11, Rnaseh2a, Lgals2, Bms1, Pyurf, Spsb1, Sf3b3, Kdm5d, Arhgap8, Ess2, Tcaim, Klhl25, Scnn1a, Gdf15, Apex1, Stambp, H2bc12, Dmd, Xrn2, Mrpl18, Acadvl, H2ac12, Rhot1, Acot9,
Necap2, Eps15, Kitlg, Ap5b1, Lars1, Usp8, Sdc2, Mkrn3, Ccdc9, Pola2, Ndel1, Clpb, Fam149b1, Max, Dop1b, Slc35b1, Txndc12, Prodh2, Slc22a22, Tmed5, Hnf1a, Ubqln4, Arl6ip4, Bckdk, Iqgap1,
Ppp3cc, Tfec, Trmt6, Scly, Polr1e, Apba1, Eny2, Meis2, Htra2, Rubcn, Evi5l, Rhpn1, Slc17a2, B4galnt1, Ifrd1, Usp2, Rps18, Echdc3, Kat7, G6pd, Slc6a8, Nol11, Sulf2, Actr1a, Tbck,
Gskip, Ppp1r11, Echdc1, H3c15, Cdan1, Alb, Stard5, Exo5, Grsf1, Akr1c19, Irf3, Ciao3, Aspdh, Eif2a, Il17rc, Ddx41, Katnal2, Cldn3, Cdk13, Tmem220, Psmb8, Leng1, Mus81, Lrba, Ugt2b1,
Gpr108, Mrpl55, Saysd1, Copa, Agpat3, Pi4kb, Slc10a2, Zfp438, Hook2, Pik3cb, Rpl37a, Angptl2, Leng9, Ubr7, Dcaf15, Zfp703, Diaph1, Usp22, Ap3s1, Mast3, Dhrs1, Atad2b, Smim15, Paqr4, Zfp830,
Cpeb3, Ttc9c, Isca2, Foxm1, Tmub2, Ankrd26, Dpp4, C2cd2l, Kin, Pes1, Stx2, Dact2, Zc3hav1, Dnajc19, Tppp, Prkrip1, Khk, C8h3orf62, Adss1, Sdhaf4, Gtf2f1, Ppp2r5c, Sh2b1, Rad52, Washc5,
Pak4, Rps28, Zfp455l1, Znhit2, Akap12, Ak4, Mapk3, Fmc1, Pspc1, Slc27a2, Tle4, Efna1, Atad2, Gtf2h5, Prkx, Fkbp3, Septin11, Adamts12, Tbc1d31, Phf12, Gas1, Psd3, Rnf149, Hsf4, Pim1,
Fads1, Lsm8, Gnl3, Ptprk, Rb1cc1, Smim24, Tbc1d22a, C17h10orf67, Nr1i2, Ccni, Ripk1, Cdh17, Spata13, Elf2, Ywhag, Nfrkb, Golga7, Ints5, Brca1, Herc1, Sord, Snrnp200, Harbi1, Fen1, Plpp7,
Rhoc, Papola, Gtpbp10, Sell, Ndufs5, Wwp2, Slc33a2, Bod1l1, Tmem234, Snrnp35, Snx15, Prmt1, Zfp707l1, Gtpbp4, Cirbp, Parl, Aldh1a1, Pwwp2a, Svil, Trpv2, Them6, Emc4, Cox7a2, Mat1a, Dstyk,
Atf4, Nudt7, Ptcd3, Mecr, Fscn3, Sertad3, Ubash3b, Tmem176b, Rnmt, Lsm11, Hgd, Jag1, Cdk5, Gnai1, Kmo, Bbs2, Abhd15, Ppif, Kcnmb4, Rdh16, Lrp1, Bola2, Colgalt1, Ackr2, Suds3,
Tpp1, Apip, Ugt2b35, Clcc1, Spsb4, Ddx3, Mkrn1, C1r, RT1-Db1, Med18, Dnaaf10, Zfp280d, Zfp954, Zc3h4, Rpl13, Rnf26, Mkrn2, Noc4l, Pigk, Grap, Thg1l, Cdv3, Usp47, Cyp2d2, Gatb,
Tnfsf10, Trappc2l, Phlpp2, Cavin2, Zmiz1, Rbbp8, Fis1, Rnft2, P2rx3, Zfyve16, Bcl9l, Tom1l2, Tspan12, Rem2, Pogz, Fosl2, Pacs1, Vrk1, Edf1, Pon3, Mrpl38, Larp1b, Ywhab, Opn3, Wdr82,
Fam110a, Kiaa0319l, Acss1, Rbsn, Slc4a7, C2cd4d, Zfp451, Cars1, Galt, Zdhhc4, Cbfa2t2, Polg, Creb5, Rab39a, Nedd4l, Septin2, Sntg2, Chd8, Tead1, Maneal, Ggps1, Fcho2, Arf1, Cux1, Strn,
Atf2, Sclt1, Hcar2, Igsf8, Mfsd14a, Aasdhppt, Arid4a, Clk1, Tssc4, Pip4k2b, Yipf5, Txnrd1, Fam228b, Rabif, Ftcd, Usp43, Syde2, Ccl6, Ssrp1, Ndufb4, Pot1, Tomm34, Upf2, Lmntd1, Rnf4,
Dusp7, Rab3il1, Slc39a8, Snx16, Sec24c, Purb, Sowahb, Jak3, Drc9, Gtf3a, Parp1, Triobp, Rnf111, Lsm3, Nphp4, Kif1c, Apool, Ndufa8, Fgf1, Ndufa6, Gjb2, Tpm2, Exoc3l4, Hpdl, Dennd2d,
Ifi30, Ift46, Lap3, Clec2e, Dusp29, Bckdha, Ppib, Fbxo30, Acox3, Txnl4a, Fem1c, Prg4, Hspa14, Polr1f, Zfc3h1, Taldo1, Clpx, Cmbl, Dtd2, Fhip1b, Tspan6, Cramp1, Mlxip, Slc38a6, Csnk1a1,
Anapc1, Smad7, Gpkow, Mcat, Secisbp2, Naa20, Klf2, Tmed4, Edrf1, Ubl7, Plg, Eif3k, Surf4, Zfp672, Tmem64, Wdr33, Cenpn, Lurap1l, Btnl2, Cpsf6, Btf3l4, Nap1l4, Dus4l, Ralgps1, Morc2,
Ift22, Mrpl40, Nt5dc1, Eif1a, Plppr1, Abcf3, Ppfibp1, Cdk12, Cyp4f17, Rtl6, Cyp2b2, Fkbpl, 2700097O09Rikl, Cyp2c23, Sult1b1, Hjurp, Ndufb3, Ubc, Ssc5d, Lpar6, Srbd1, Smg7, Ppp1r2l1, Slco2b1, Bnip1,
Agpat2, Thoc6, Ndufa10, G3bp1, Actr8, Sde2, Rogdi, Nisch, Rnf38, Fam193a, Slc37a4, Cnep1r1, Zc3h12d, Thap4, Oxsm, Cpsf2, Mcm5, Coxfa4, Prdm2, Rpl14, Ccz1, Pa2g4, Siva1, Hnrnpul2, Eloc,
Cct5, Trmo, Slc12a2, Large2, Dab1, Tacc1, Cdk20, Rnf2, Srsf4, Mdfic, Tra2a, Plaat1, Trappc5, Elac2, Smyd2, Ece1, Akap10, Zfp90, Lcn2, Abhd14a, Eif2b4, C12h12orf76, Nfkb2, Borcs7, Hdac4,
Prob1, P2rx4, Id4, Thap2, Tbccd1, Eif4h, Slc9a8, Ifitm3, Nxf1, Haus3, Slc38a10, Ccdc159, Cwf19l1, Pbrm1, Ccna2, Kpna3, Hnrnpm, Tmem186, Tnfrsf13b, Calhm5, Ints11, Tesk1, Nrip1, Smim23, Mfsd6,
Akap8l, Ddx39b, Alg12, Tgif1, Med25, Pmvk, Rpl10, Hp, Tmbim4, Zfp157, Abca1, Slc16a1, Nup133, Smdt1, Casp3, Nr1h2, Dnajb12, Nampt, Inava, Farsa, Mtif2, Lepr, Pdss1, Dclre1a, Rab5b,
Tmem87b, Smc2, Slc39a13, Rnf5, Sart3, Ugt1a1, Heg1, Dus1l, Habp4, Cops5, Ssuh2, Tlk2, Mob4, Cd59b, Gucy2c, Adgre5, Vamp3, Scn3b, Pgap3, Dnaja3, Mpdu1, Manea, Rfx5, Ca14, Rnf227,
Ap3b2, Ireb2, Phyhd1, Tmem167b, LOC100363289, Zfp324, Atp6v1a, Sik2, Pnpla6, Trmu, Mrps17, Dhtkd1, Txnl1, Srebf1, Spag7, Med17, Ptpn18, Msto1, Hid1, Txnip, Sec23ip, Slc66a2, Zfp513, Stat1, Mon1b,
Gpatch2l, Rwdd3, Cops3, Nup54, Tmem177, Arl6, Trib3, Nptn, Rab14, Qrsl1, Pura, Gucy1a2, Macrod1, Nudt6, Klhdc8a, Krit1, Fadd, Chmp1b2, Mmab, Dhx9, Baat, Rpn1, Nr2c1, Fuca1, Bard1,
Slc8b1, Gfm2, Tspan8, Dhx36, Tuba1c, Ssr2, B4galt1, LOC103691092, Mcrs1, Fth1, Sel1l, Retreg3, Slc66a1, Calm1, Ehbp1l1, Smpd3, Cdc37l1, Zw10, Slco1b2, Prpf8, Bub1b, Syt12, Siglecl1, Ccdc82, Serinc3,
Dpt, Tfip11, Manf, Nabp1, Cxcr4, Hagh, Syf2, Stat2, Diaph3, Pick1, Piga, Rrm1, Usp34, Trak2, Ogfod3, Ccl9, Ap1s1, Aldh16a1, Garin5a, Gaa, Arid5a, Ogdh, Prcp, Wdr43, Creld1,
Arhgap17, Slc2a5, Uaca, Cabyr, Camta1, Acsl4, Lypla1, Cops9, Cry2, Srpk2, Tmem9b, Adcy9, Gcc2, Rtel1, Sft2d1, Acox1, Fgf12, Fahd2a, Junb, Mrps18b, Asph, Spdef, Wdr44, Rasl11b, Rce1,
Polr2m, Ppp1r3b, Zdhhc7, Ikbkb, Prr7, Slc39a1, Cactin, Irak2, Eif2s2, Mfsd1, Rfc5, Stard13, F8a1, Tusc2, Slc25a16, Cd82, Paf1, Edc4, Acat2, Atp1b1, C1h19orf81, Ppp1r16a, Cand1, Ankra2, Ccdc117,
Mthfd1, Rnaset2, Tmem250, Tlnrd1, Klf16, Kctd2, Chmp2a, Nmd3, Cog7, Fbxo44, Rabggta, Adcy10, Glrx, Grb7, Cog2, Kdm4d, Mlh3, Impdh2, Clba1, Lair1, Trmt112, Nt5c3a, Ctdsp2, Akr1c3, Bloc1s1,
Nr3c1, Pitpnm1, Mplkip, Lrrc8a, Morn2, Mettl23, Smu1, Zfp91, Cstf2t, Ap3m1, Serpina3l, Foxo6, Rtf1, Sh3bgrl, Pwp1, Slc30a6, Amy1, Polr3d, Add1, Eif1b, Aacs, Tgfa, Ptpra, Steep1, Arnt,
Uap1, Socs4, Ube2v2, Atf6, Stxbp6, Gtf2h4, Zbtb7b, Emc9, Ipo9, Als2, Bud31, Ssbp1, Faxdc2, Hnrnpll, Fas, Pus10, Serpina11, Agxt2, Zer1, Tsku, Rer1, Foxa1, Taf1c, Med29, Cmtr1,
Alg3, Gnai2, Acy1, Bcl6b, Tmem150a, Dap3, Tnpo2, Ppm1g, Uhrf2, Timd2, Ddx39a, Sgms1, Dhfr, G6pc1, Xdh, Zfp189, Mmp27, Ing3, Map4, Il1rn, Dnaja2, Atp11a, Klf11, Rassf4, Ero1b,
Pds5b, Eif2b3, Uba7, Rbck1, Qtgal, Il1r1, Bphl, Parp2, Tex2, Pithd1, Olr35, Nifk, Art3, Itgb1, Hip1r, Cdc26, Sinhcaf, Sgf29, Os9, Laptm4a, Fyco1, Morc3, Cep57l1, Gpi, Ccnyl1,
Hist1h2af, Rpap2, Dapk2, Nceh1, Apoc2, Atg9a, Rps10, Nae1, Mybl1, Retreg2, Dorip1, Ech1, Cdc42ep4, Vars2, Vdac3, Zxdc, Bmp7, Depdc1b, Pnpla8, Edem3, Neu2, Casp8ap2, Uqcrc1, Eya2, Kctd3,
Ly6g6c, Leng8, Vkorc1, Xkr6, Piezo1, Mcm3ap, Naxe, Hsd17b6, Adhfe1, Tecpr1, Adam9, Gapvd1, Tyw1, Ugp2, Yipf1, Dpm1, Zfp143, Galntl5, Repin1, Skp2, Ctdsp1, Rnf123, Dnajb5, Osbpl11, LOC100365958,
Cdk16, Ipo4, C1h11orf58, Ldlr, Glud1, Osgepl1, Tcn2, Tmem203, Jmjd6, Sirt4, Ercc8, Cacng2, Peli2, Ssb, Tpm4, Trmt5, Krt18, Pgrmc2, Kcnab3, Maoa, Plekhg5, Arf2, Gcdh, Utp11, Mcm4,
Sp3, Orc2, Cap1, Tnfrsf14, Ccdc13, Uba5, Aldh3b1, Or56b6, Cyb561d1, Pcmtd2, Rbm19, Nudt18, Timm22, Denr, Snrpd3, Ninj1, Sart1, Nop53, Supt4h1, Apob, Nup42, Lrch3, Vamp4, Cdca2, Rragc,
Noa1, Phyh, Papss1, Arid1b, Eef1b2, Usp24, Map3k13, Armc8, Cul9, Tnpo1, Serinc2, Ensa, Naxd, Sigmar1, Fbxo45, Tigd2, Gstm2, Lrrc45, C8h3orf18, Rap2a, Nr4a3, Stk25, Spryd7, Abcd3, Rft1,
Cwc15, Hcfc1, Ercc6, Paip1, Cyp2j4, Slc3a2, Rfc3, Fkbp2, Srsf10, Mrps16, Pggt1b, Plek, Tbca, Stbd1, Prc1, Fgl1, Coa4, Smg9, Nanp, Isl1, Hm13, Card6, Pim2, Supt16h, Selenom,
Parp12, Gripap1, Tmem97, Kat6a, Vps35l, Clns1a, Il6, Qtrt2, Klf13, H4c2, Kptn, LOC100360244, Deaf1, Usf3, Plbd2, Map2k1, Wdr13, Rprd2, Jup, Usp21, Ube2s, C8a, Rpl26, Baiap2l1, Gstcd,
Pdik1l, Rabl3, Cited4, Prkab1, Kctd10, Rnf7, Dipk2a, Tspan17, Ube2d2b, Inppl1, Ephb4, Tmem69, Capn5, Khsrp, Aqp8, Mlf2, B4galt6, Zmpste24, Gsap, Synj2bp, Cep15, C19h19orf53, Eif6, Acadsb, Atg101,
Mettl17, Prkcsh, Ankrd27, Adnp, Ankrd54, Ndufb5, Fam76b, RT1-A2, Trim36, Zfp335, Hao2, Rars1, Trim28, Scai, Ccdc25, Sowahc, Araf, Dynlt1, Cdk4, Tube1, Ankrd40, Mcfd2, Kdm2a, Mmachc, Maip1,
Trim5, Pcf11, Jmjd7, Ankrd29, Csnk1d, Per1, Nrxn1, Mios, Ufsp2, Heatr5a, Klhl8, Kmt2e, Rab11a, Ntaq1, Terf2, Sypl1, Umps, Praf2, Wwc2, Asgr2, Mtpn, Rbfa, Ndufs7, Ero1a, Epn1,
Paxx, Endog, Gprc5c, Wdr59, Fam50a, Elapor1, Mast4, Scaf8, Coq5, Brcc3, Slc39a14, Trim46, Gfra3, Tmem25, Tsc22d1, Eef1a1, Tnip1, LOC100912365, Sec14l3, Cpn2, Hmgn2-ps4, Asrgl1, Lcmt2, Dpp8, Dmwd,
Kcnk5, Map2k7, Morf4l1, LOC102553495, Cdr2, Rrp15, Marchf8, Polr2b, Tsen15, Katnb1, Kcnab2, Slc35b2, Cfb, Yaf2, Gtf3c5, Rnf40, Fntb, Ppl, Uqcrq, Hspa1b, Gan, St7l, Zfp94, Lonp1, Nubp2,
Etnppl, Krt76, Col4a5, Zfp503, Dusp10, Rprd1a, Napg, Tnfrsf21, Faf2, Rab11fip1, Hdhd2, Trip13, Erlin2, Procr, Dtnb, Slc22a5, Map3k10, Spty2d1, Nfkbie, Mrps6, Zc3h13, Magoh, Serpina6, Myo1c, Ubn2,
Mcm3, Ren, Rtf2, Agtpbp1, Hpf1, Rpl27, Msrb1, Mrps30, Nova1, Tafazzin, Nufip2, Dll4, Ttc39a, Clcn4, Syt11, Hnrnpa1, Sdr9c7, Ctsh, Cmpk1, E2f3, C12h12orf43, Kif13b, Creld2, Ifngr1, Pde3b,
Heatr5b, Tmem38a, Hmox1, Lsm14a, Xbp1, Tmem245, Ppp6c, Gla, Dpagt1, Ranbp1, U2af1, Mafg, Cep72, Atf6b, Clu, Mid1ip1, Ythdc1, Unc45a, Atp5f1b, Nup88, Sack1g, Ice1, Cib4, Snx1, Pkib,
Atf7, Ercc6l, Tfe3, Ccnjl, Palm2akap2, Rgs9bp, Zfp444, Lrif1, Ppig, Mypop, Rpl9, Ube2j2, Nop9, Tmem127, Rtkn2, Stap2, Gtf2i, Psmc4, Arl2, Dph1, Hist1h2bq, Qsox1, Itpa, Arpc4, Ptk2,
Zkscan3, Irak3, Slc25a4, Syvn1, Tcof1, Pptc7, Sf1, Cyp4a2, Elp1, Fggy, Srxn1, Tpst2, Sco1, Adk, Thumpd2, Tp53bp2, Ngdn, Farsb, Maged1, Slc15a5, Naprt, Timmdc1, Gtf2a2, Gins1, Cacfd1,
Odad1, Rock2, Phkb, Eif4enif1, Ada, Mrpl47, Tpgs2, Trit1, Pc, Mlh1, Mgst1, Enox2, Mre11, Pofut2, Nab2, Zbtb12, Lztfl1, Csrnp2, Acsm1, Kdm6a, Saraf, Man2b2, Slu7, Tstd2, Neu1,
Riok2, Ahctf1, Acyp1, Zdhhc16, Tmem86b, Cdc40, Pgm1, Angel1, Styxl1, Sik3, Gins2, Eno4, Irf2bpl, Dctn5, Gk, Sod2, Uggt1, Bicd2, Ddx49, Odad4, Zfp707, Vmp1, Utp14a, Zfp428, Dpp7,
Suz12, Tlcd3a, Styx, Nsfl1c, Ndufc2, Rnf34, Nlrp12, Acad8, Ppil4, Ppip5k2, Adamts1, Crtc1, Rig1, Pik3r1, Psd4, Lyrm7, Prnd, Arpp19, Bin1, Myg1, Atp5mg, Scamp1, Cfap36, Blvrb, Il33,
Kpna4, Tet3, Rtn4, Sgk1, Coa7, Cabin1, Ggt7, Zfand2a, Lmnb1, Tut1, Actn4, Mx2, Nkrf, Mef2b, Ap4e1, Ppfia1, Dhx29, Puf60, Errfi1, Ccdc181, Phf13, Selenoh, Tmem185b, Nav2, Rcbtb2,
Ftsj3, Gcat, Frs3, Inpp4a, Lemd3, Rpl11, Top3b, Gipc1, Mpnd, Flacc1, Oit3, Wasl, Prpf38a, Gramd1c, Pias2, Bbof1, Etfa, Cep112, Strn3, Ccdc148, Wiz, Septin7, Ranbp6, Ropn1l, Cbr4,
Unc5b, Psmc5, Dmac2l, Itih3, Klhdc1, Rpia, Ptar1, Kdm5c, Dcun1d3, Gfod2, Jade2, Neil1, Kbtbd6, Sarm1, Miso1, Hyal1, Klf6, Ehmt1, Rnase4, Efcab11, Pcgf3, Lrpap1, Tatdn2, Alad, Neu3,
Tor1aip1, Map3k8, Arhgef2, Fbxo33, Auh, Tada2b, Btbd10, Tmc7, Gapdh, Nup160, Sh3kbp1, Tmx4, Traf7, Tmem176a, Sar1a, Arhgef3, Psmb6, Ppp4r2, Ddi2, Mapk8, Cyb5d1, Cdk11b, Fxn, Oaz1, Nectin3,
Emc2, Rfx3, Naa60, Tmprss6, Rfng, Ago1, Vezt, Ybx2, Vps33a, Rcan2, Cgas, Xrcc2, Commd6, Stxbp4, Cald1, Cryz, Coq10b, Zfp637, Susd6, Cc2d1a, Spmap1, Urod, Spc24, Mpig6b, Osgep,
Rnf169, Fnbp4, Ccdc157, Limk2, Dsc2, Calu, Catsper2, Nudcd3, Med31, Rbm5, Micu1, Preb, Bet1, Prr3, Dnttip1, Insig2, Gemin5, Naa35, Ttc36, Thada, Dhrs9, Clcn6, Ifi44, Ptger4, Mknk2,
Yipf2, Nup50, R3hdm1, Xkr9, Rbm14, Ccdc125, Pcbp4, Zzef1, Smim3, Drc8, Ddit3, Tmem171, Rsu1, Mrpl37, Mtmr9, Plod3, Eogt, Aloxe3, Dnajc22, Fkbp10, Whrn, Cnnm3, Plekhs1, Stk16, Irf9,
Jkamp, Jtb, Phlpp1, Prpf39, Parpbp, Ebp, Pts, C5h1orf159, Phc3, Usp9x, Dync1li2, Mzf1, Hist1h2bo, Mettl18, Smarca2, Mfsd8, Usp7, Psat1, Vars1, Tmem87a, Xpo1, Cdo1, Mettl26, Marcksl1, Slc39a6,
Dph3, Ints4, Aopep, Srpra, Zscan21, Pex19, Pds5a, Map3k4, Prpf19, Coq7, Klhdc3, Mboat1, Arpin, Fgg, Alkbh2, Mrm3, Scrn2, Wrap53, Rabggtb, Greb1l, Smpd1, Hnrnpa0, Dido1, Hpx, Ybx1,
Uqcc2, Psmb2, Tstd1, Arpc3, Pvr, Hars1, Pex7, Cbln3, Marcks, Pld3, Ift80, Smad1, Bysl, Dnajc11, Nubpl, Cuta, Ndufaf2, Entrep3, Trip11, Synpo, Cpox, Tbc1d14, Sh3bp5, Tnip2, Pola1,
Fam111a, Myzap, Zc3h14, Ddb1, Acsf3, Nr4a2, Gstm1, Defb42, Antxr2, Clasp1, Ndufaf6, Sit1, Sfi1, Snrnp70, Prpf3, Rps5, Rnf168, Kat5, Rxrb, Bbs10, Zim1, Zfp276, Higd1a, Phka1, Casq1,
Sec23a, Spdya, Efr3a, Spata6, Orc5, Ubxn4, Azgp1, Atp5mc2, Plpp3, Cd99, Smn1, Zc3h10, Rita1, Glg1, Mrpl10, Aig1, Nostrin, Gemin2, Lipt1, Srsf6, Rxylt1, Prdm1, Ttk, Nsd3, Dpp9,
Bltp2, Uroc1, B3gat3, Pbx1_predicted, Cyp2r1, Dock8, Dcps, Ccdc71l, Pcsk6, Dcaf6, Zfp212, Gpat3, Crocc, Alcam, Ttc5, Nup58, Camp, Ppard, Ulk2, Polb, Hes1, Anks1a, Mcee, Cyp3a9, Anapc2,
Sec63, Map7d1, Gale, Dcun1d5, Ap5m1, Lrrc20, Lrriq3, Wdr83os, Mphosph6, Krcc1, Rnf215, Sucla2, Ppp1r2, Ndc80, Nabp2, Neurl4, Sf3b2, Rpl4, Pak1ip1, Mta2, Serpinh1, Iqce, Adgrl2, Osbp, Tmtc4,
Rpain, Dhrs3, Mdh1b, Urb1, Nfya, Rad23b, Ripk4, Zfp394, Pear1, Creb3, Tmem140, Cul7, Fimp1, Fam32a, Nprl3, Gabbr1, Ltv1, Ss18, Map1lc3b, Ash1l, Tgfb2, Uqcrc2, Slc25a42, Gpr157, C20h6orf136,
Haus5, Atp6v1d, Lig1, Comp, Safb2, Ewsr1, Timm21, Dlst, Cav2, Cenpl, Ddx3x, Ndufb7, Nod1, Lancl1, Nuak2, Sp2, Cenpa, Ptk2b, Abhd13, Hsd17b4, Napa, Cox8a, Gps1, Sptlc1, Atp5po,
Ccdc141, Ermard, Pter, Psmg2, Birc6, Fam20c, Pon2, Fabp3, Meis1, Rpl41, Atox1, Epcam, Apbb3, Asmtl, Ccdc107, Trim15, Zbtb9, Peli1, Eloa, Cat, Sfr1, Nars2, Ccdc167, Lsm14b, Dnajb1,
Fam120b, Msh3, Hmgb2, Ints10, C5h9orf43, Kifc2, Chka, Cab39, Jund, Ptprz1, Ugdh, Il4r, Dnaaf3, Dipk1a, Zc3h8, Abcd4, Mindy3, Impdh1, Atosa, Ldlrap1, Mblac2, Capn1, Slc1a4, Tecr, Pxmp2,
Nufip1, Plaa, Plekhf2, Zmym6, Zfp277, Tnpo3, Miga2, Trip4, Adar, Nthl1, Btg1, Lgr4, Htatsf1, Ttyh3, Tsc22d2, Spag5, Psmb3, Ffar2, Cep19, Zfp36l1, Trmt9b, Mpv17l2, Nat9, Maco1, Dennd10,
N4bp1, Flywch1, Slc25a19, Abcb10, Cyp2a1, Dscc1, Vps52, Pstk, Anp32e, Dcph1, Stk38, Med20, Usp1, Acsm2, Crem, Ints14, Bax, Slc15a4, Stmn1, Inip, G6pc3, Prodh1, Trim37, Kpna2, Zfp526,
Gpalpp1, C2h5orf22, Ppia, Ppp2r5a, Tbc1d15, Ankrd42, Dnm1, Rpl30, Ccser2, Cript, Gli4, Kbtbd4, Mccc1, Vcpip1, Lmbrd1, Rida, Pir, Anapc7, Cox16, Man1a1, Tmem39a, Ints9, Tmem237, Clptm1l, Nhlrc1,
Ep300, Zbtb1, Nr4a1, Tor2a, Psmd8, Tmt1b, Plekhj1, Ptpn1, Ogfod1, Tbc1d32, Cyp20a1, Kics2, Unc93b1, Sorcs2, Prpsap2, Psors1c2, Uba6, Sec31a, Slc67a2, Sh3bgrl3, Myadml2, Smc3, Zfyve19, Pdgfrl, Tmem98,
Ube2z, Ppp2r2a, Rnf138l1, Rab18, Slc20a2, Atp6v1h, Kat14, Tmx3, Mettl5, Cd46, Rere, Casp2, Cacnb2, Atg16l1, Grpel1, Hao1, Spef1, Phf8, C5, Arfgef2, Gopc, Rimoc1, Cgrrf1, Npc2, Thumpd3,
Gpr155, Naa12, Afdn, Tmem170b, Rbm26, Mrps11, Sema4g, Klhdc10, Psmc3ip, Slc7a6os, Frat2, RT1-CE4, Ints8, Commd4, Ninj2, Axin2, Josd1, Ubl3, Acss2, Rarb, Eif4a1, Pim3, Siah2, Mknk1, Zfp638,
Trim26, Map4k5, Med7, Zfp667, Mad2l1, Matr3, Mrpl16, Rpl5, Wars2, Akap17a, Ctnnd1, Rps27, Krtap12-4, Sptan1, Taf2, Adgrv1, Rfxank, Med30, Notch2, Cirsr, Yif1a, Cyp4a1, Mysm1, Armc5, Slc27a5,
Zdhhc1, Rhobtb2, Usp16, Tpm1, Ak3, Zfp84, Lmcd1, Mbtps1, Kif2a, Lratd2, Pde4d, Pde7a, Tinagl1, Paxbp1, Rnf216, Cstb, Ube2d3, Rad51ap1, Fem1b, Prickle1, Aadat, Pcdhga8, Cd2ap, Rtp3, Tom1l1,
Rgs16, Ifit3, Vti1b, Ppp4c, Epm2aip1, Gosr1, Rbm34, Btaf1, Tmem62, Prkacb, Polm, Akip1, Chd2, Hat1, Sh3yl1, Derl2, Fam221b, Dcdc2a, Gorasp2, Ak6, Bbs5, Tonsl, Cfh, Hcfc2, Prkra,
Ankrd13c, Arhgef26, Acot3, Arl15, Tram1l1, Phf5a, Rdm1, Alg8, Orc3, Sult1a1, Pmaip1, Sun3, Ces1c, Selenoi, C20h21orf58, Arl8b, Pabpc1, Slco1a1, Plk1, Lrrc40, Sun2, Prr13, Aco2, Arl5a, Jak2,
Alg11, Atp8b1, Macir, Vps11, Atp5if1, Impa2, Pigp, Epha3, Ccn1, Ddx28, Rpl24, Synj1, Tmem222, Fbxw5, Glyctk, Bhmt, Slc2a13, Slc35a2, Shld1, Pde8a, Dedd2, Zfp691, Cdc42se1, Dcaf8, Serpina3n,
Wdr5b, Abitram, Sec23b, Cyp4f1, Btd, Oxsr1, Tm9sf1, Rnf13, Dynlt2, Pold4, Nsd1, Rpp30, Abcd1, Ndufv3, Drg2, Mrpl28, Gng5, Usp48, Ogfod2, Wdr12, Nudt9, Cilk1, Eif4ebp3, Sgpp1, Chek1,
Jun, Cyp4f39, Scrib, Flot2, Xrcc4, Zcchc4, Polr2e, Ppp1ca, Ghitm, Ift56, Tmx1, Usp4, Cenpv, Shpk, Impa1, Ddx46, Smarca5, Stradb, Dph7, Crip2, Mkln1, H2afx, Arhgef39, Rarres2, Fam219a,
C4bpa, Rgl2, Hic2, Nrp1, Mfsd13b, RGD1559600, Gpt, Dpys, Fmo4, Bcas2, Cdh2, Gtf2f2, Gtf3c3, Pkm, Bbs9, As3mt, Ogfrl1, Zbtb21, Msl3, Eif4a3, Tor1aip2, Fam219b, Rangap1, Pskh1, Prkaca,
Hcst, Aak1, Trak1, Tm4sf4, Hsd17b7, Creb3l3, Wdr55, Parp16, Armc1, Rrp36, Coq9, Slc25a35, Cryzl1, RGD1560775, Rdh14, Csprs, Hdac7, Slc61a1, Zfp318, Pacrgl, Lactb2, Psenen, Slc14a1, Dnai7, Myo9a,
Creg1, Clic2, Tmem270, Rab8a, Nvl, Apex2, Pcsk9, Mrpl39, Cnpy4, Prkdc, Zc3hc1, Ccdc43, Pbx2, Abcb8, Ociad1, Aggf1, Zftraf1, Klhl28, Yju2, Rhbdd3, Itgb4, F10, Rpl29, Afm, Yy1,
Zfp455, Maz, Rps6ka3, Zfp68, Yeats4, Inafm1, Cpsf7, Snupn, Pan3, Ddx1, Ip6k2, Tctn2, Tssk6, Serbp1, Rassf7, Tgoln2, Spg11, Hspb1, Sin3b, Zfp710, Chchd1, Lsm2, Picalm, Mast1, Lman2l,
Rab28, Zmynd19, Atg10, Rcl1, Zcchc2, Hmg20a, Asb8, Neurl3, Ddx52, Tubb4b, Cecr2, Gas6, Atp5f1d, Toe1, Poc5, Gnl1, Cdt1, Jmjd4, Usp31, Fos, Polr2g, Pigo, Crp, Uqcc4, Yju2b,
Zc3h11a, Dcxr, Cox7a2l, Tmt1a, Dhx34, Rprm, Xrcc5, Spats1, Ap4m1, Rbm28, Atrn, Dlc1, Angptl3, Msc, Ttf1, Tmem131l, Foxa3, Ttc23, Steap4, Scarb1, Mrpl45, Ccnq, Lipt2, Stk4, Pck2,
Arid3a, Gusb, Fahd1, Tmem256, Hic1, Tgds, Trip6, Ankhd1, Marveld3, Scaf11, Pfdn2, Lrpprc, Plk3, Slc35a5, Atp5mf, Atxn2, Ccdc126, Ghdc, Cyp8b1, Madd, Acad11, Akap11, Casz1, Twsg1, Dync1i2,
Nelfcd, Nop56, Txndc17, Vegfa, Man2a2, Ppp4r3b, L3mbtl2, Pomk, Zscan12, C1rl, Galm, Mbnl2, Unc5cl, C1qtnf6, Zdhhc6, Mtmr14, Fam162a, Heatr4, Hif1a, Adgrf3, Dgke, Plekha1, Clec4a, Letm1, Wwtr1,
Canx, Cdkn2aip, Gpatch2, Cox10, Mphosph10, Klhl21, Zdhhc12, Lars2, Mtch1, Ccdc68, C4bpb, Agmo, Ttbk2, Rbbp7, Dhx40, Irak1, Apmap, Skic2, Tysnd1, Enah, Inhbe, Pitrm1, Sh3bp5l, Kank2, Snrnp40,
Spa17, Ttc3, Myh10, Oaf, Gabarapl2, Cplane2, Rpl22l1, Man2a1, Pld1, Prr11, Sec24a, Oser1, Wac, Opa3, Mxd3, Xpot, Tmem126a, Acsl1, Trex1, Ccdc97, Rcn2, Vps13c, Plekhb2, C19h1orf198, Prxl2b,
Utp18, Cct8, Pals2, Tram2, Psmg1, Tas1r2, Fbxl21, Setd5, Uchl3, Lyrm4, Pdcd6, Lrp11, Bad, Per2, Vps45, Plekhg2, Atg16l2, Baz1b, Tollip, Slc10a7, Rpp25l, Ap2a1, Isoc2a, Cmtr2, Crtc3,
Gpn3, Dffb, Or51p1, Trmt11, RT1-CE10, Chrac1, Arrdc2, Nsmf, Gnpnat1, Sema3c, Abcc10, Pbld1, Acvr1b, Slc41a1, Nsdhl, Vasn, Pcna, Tbc1d20, Slc16a7, Tmem253, Tjp3, Loxl4, Usp38, Pmp22, Fam174a,
Sox12, Pfdn6, Pip4p1, Stam, Gpsm2, Rnf19a, Manbal, Antkmt, Hspa1a, Tspan13, Ccpg1, Mfsd4b, Defb13, Itpr3, Thrb, Camlg, Iah1, Rbm42, Kif23, Sys1, Ccdc38, Impact, Akr7a2, Ncapg2, Sec22a,
Guk1, Tmem38b, Elmo3, Dnmbp, Plxna3, Gatm, Fpgt, Sdhb, Hspbp1, Tmco6, Bop1, Nectin2, F2r, Prpf40a, Bcap29, Cldn7, Tie1, Dhrsx, Pacsin2, Abcg2, Borcs8, Lzts2, Mybl2, Ipo7, Clasp2,
Nme5, Gins3, Uba1, B2m, Tardbp, Dmap1, Midn, Pop1, Mpzl2, Hapstr1, Smim11, Cenpi, Slc16a14, Cipc, Relch, Ppp2r3b, Reep2, Ift20, Bag3, St3gal1, Saxo2, Rab24, Slf2, Tmem41b, Sema4c,
Dlat, Sult1e1, Epn2, LOC100910554, Ubl4a, Spring1, Brd9, Psma5, Ttll9, Man1c1, Tax1bp3, Phkg1, Npepl1, Thnsl1, Cbx6, Ndufab1, Epc1, Aga, Stpg2, Sesn1, Atr, Arhgap26, Prdx4, Rraga, Egfr,
Ndufaf4, Ubap2l, Srms, C1h11orf98, Tbc1d19, Tmem14a, Vps28, Ntrk1, Bsg, Slc36a1, Pcgf2, Rpl13a, Tnfsf13, Gpn1, Mt2, Ywhah, Ndufa11, Phactr4, Lypla2, Cant1, Tomm40, Usp45, Usp14, Troap, Rilp,
Mrgprx1, Aimp1, C10h17orf78, Cmtm8, Arhgap35, Cluh, Pafah1b1, Nme2, Ajuba, Borcs6, Snx22, Ints6l, Tm9sf2, Snx11, Cyp39a1, Golga1, Psmc2, Fbp1, Mxd4, Myl12b, Ptms, Pdcd2, Rbm4b, Trim27, Cdc37,
Lztr1, Fam91a1, C8b, Spindoc, Upf3b, Kctd19, Pdxk, Bub1, Nek4, Ube2j1, Pex14, Tmem230, Brf2, Ckap2l, Tmem82, Klc2, P3h1, Ro60, Fabp2, Intu, Cd44, Fam13b, Usp3, Slc10a5, Foxp2,
Rcan3, Ldhd, Glmn, U2af1l4, Bud13, Ankrd10, Erich1, Znf768, Atxn3, Rnls, Aifm1, Snx27, Dpf2, Cemip, Gnb1, Taf11, Arhgef12, Kif12, Hamp, Rbak, Cep95, Cyp3a23-3a1, Flna, Arl6ip6, Prdm4,
Maml1, Pramef8, Coxfa4l3, Tpbg, Chst2, Foxred1, Nkiras1, Leap2, Cideb, Ddx54, Qars1, Fam120a, Map2k5, Rsbn1l, Get4, Zfp398, Gpc2, Snrpa, Dbil5, Glyr1, Xab2, Ttf2, Fibp, Hsp90ab1, Ip6k1,
Bsdc1, Tfpt, Idi1, Rack1, Rab4a, Pcsk5, Etv3, Snx19, Chdh, Def8, Zbtb34, Sall2, Hpcal1, Park7, Iscu, Gnat2, Rexo4, Ptbp1, Rrs1, C1qbp, Nnmt, Slc26a1, Nup37, Pde2a, Stard3,
Wdhd1, Ifi27, Sumo1, Pafah1b2, Ushbp1, Cnp, Paqr3, Hip1, Mpv17l, Exosc8, Pabpn1, Prmt3, Ptdss1, Hspa8, Eif2ak1, Tomm70, C14h5orf52, Casp9, Hspa13, Smarcd1, Dmxl1, Gemin8, Eeig2, Abhd4, Ppm1k,
Wdr35, Wee1, Ephx2, Gps2, Rab1a, Bcl7b, Dnmt1, Rpl7l1, Ugt2b, Fam227b, Stx16, Rhpn2, Dus3l, B4galt3, Cct6a, Spdl1, Flcn, Psme3, Rup2l1, Gbe1, Adprh, Kynu, Tmem109, LOC100362981, Sh3rf1,
Mrpl22, C4h2orf68, Fto, Fbxw2, Prkar1a, Sec24d, Amn1, Emd, Ufd1, Gss, Tmem134, Ide, Tpra1, Rbm17, Rnf114, Nfkbia, Phf14, Atxn7l1, Zrsr2-ps1, Etfb, Abcb6, Pnp, Zfp384, Cdk2ap2, Simc1,
Adipor1, Tnrc6b, Cnot8, Ddr1, Dnaaf5, Lman1, Polr2c, Caps2, Eef2, Nudt4, Plk2, LOC100363782, Hint3, Pogk, Kctd18, Sugp1, Mocos, Tmbim1, Rps20, Efcab14, Acaca, Lrrfip1, Prss22, Snx5, Atl3,
Pebp1, Tor1a, Sdsl, Ccnk, Agfg2, Cep78, Comtd1, Fundc2, Col27a1, Mok, Zbtb42, Brpf1, Ccnd1, Cd300le, Commd9, Cyc1, Tsn, Zscan26, Polr3b, Git2, Atp1b2, Pafah1b3, Washc2c, Elob, Nprl2,
Carm1, Cep85l, Samm50, Hs2st1, Sdc4, Atp13a1, Plpbp, Atp7b, Ifitm1, Taok2, Arid1a, Haus4, Ggnbp2, Zfp668, Dlgap5, Fbxl6, Syn1, Wasf3, Slc22a1, Cox19, Txndc15, Kctd6, Ncoa4, C5h9orf152, Srek1,
Pxk, Cyb5b, Sack1b, Sds, Polh, Luc7l2, Gmpr2, Exosc4, Zbtb16, Gsto1, Foxn2, Eef1g, Rbm8a, Farp2, Pnkp, Nfkbiz, Slx4ip, Wipf3, Thap1, Mrpl2, Chmp4b, Ppp6r1, Srsf5, Cwc27, Smyd4,
Arhgap39, Atp2b1, Tbpl1, Ubqln2, Ifrd2, Bri3, Asb4, Zfp54, Recql5, B4galt4, Slc17a4, Slc66a3, Bnip3l, Sem1, Klhl20, Nup62, Abcc2, Zfp593, Got1, Ubqln1, Isg20l2, Itih4, Sap30, Dnajc10, Synj2,
Trafd1, Cinp, Cpne8, Ncstn, Lmbrd2, Dip2b, Sipa1l2, Med4, Slc49a4, Uqcr11, LOC498231, Mrps2, Znrd1as1, Slc68a1, Atl1, Mrpl15, Fam3a, Uqcrfs1, Ercc1, Bcl6, Sv2a, C2cd2, Rpl31, Ppt1, Acsm5,
Arsa, Sertad1, Ahsa1, Zswim3, Gid8, Lpl, Rsl24d1, LOC680222, Ikbke, Pih1d2, Metap1, Zbtb38, Nnt, Kdm1a, Aars2, Cybc1, Cd36l1, Lyrm2, Hhex, Parvb, Gfpt1, Carmil1, Adsl, Armh1, Smarca4,
Ndufb11, Cd164l2, Ric8a, Rhobtb3, Sympk, Foxj2, Ivd, Hsf2bp, Esam, Dcun1d4, Otud7b, Tsc2, Gtf3c4, Tmed7, Samtor, D2hgdh, Ssh3, Gabarapl1, Rab11fip5, Gnpat, Taf4b, Pnpla3, Tep1, Ralgds, Znhit3,
Vta1, Scyl1, Hsd17b12, Tmed10, Slc4a1ap, Tk2, Rps24, Tcea2, Ankzf1, Crb3, Cast, Gsdmd, Pde5a, Gpatch1, Rgl3, Decr2, Lmna, Eml3, Serinc1, Hdlbp, Birc5, Cdk19, Tmem128, Stag1, Me2,
Pde12, Nrm, Uqcr10, Atpsckmt, Dctn2, Llgl2, Tex9, Taco1, Pcdh10, Ccnl2, Fxr2, Tars1, Slc23a1, Ctnna2, Garre1, Kif15, Gosr2, Hif1an, Smim22, Fundc1, Nt5c3b, Ttc7a, Gon4l, Bdp1, Cdca4,
Kdm5b, Smoc1, Slc38a7, LOC100363193, Tmem126b, Rnf10, Fancm, Hsd17b13, Lmf1, Fgb, Rev1, Pfkfb4, Tarbp2, Dnase2b, Stard9, Psmd2, Mink1, Fcf1, Nab1, Hmgn5, Fnta, Ptpn3, Rptor, Rara, Cfap20,
Dcaf17, Gpr137c, Nup43, Cnot1, Taf1d, Atp1a1, Otud4, Ppdpf, Nfkbid, Uqcrb, Dpcd, Nck1, Pinx1, Psmd14, Timcc, LOC103691261, Lin52, Abca3, Prxl2c, Lrrc14, Cwc25, Coro1c, Pde7b, Itpripl1, Sfn,
Ceacam20, St8sia1, Tm2d1, Opn5, Atic, Kdm4b, Letmd1, Relb, Fdft1, Nfx1, Cdkn2b, Polr1g, Srsf1, Adgrl1, Aars1, 1700012B07Rikl, Magt1, Proz, C8h11orf71, Zcchc8, Chac2, Aimp2, Rnd1, Mea1, Nrde2,
Slc11a1, Sp140, Ube2m, Aatf, Zfp36, Dhx32, C9h6orf141, Ahcyl2, Nol10, Pyroxd2, Bet1l, Zfp207, Ankfy1, Dhx33, Tcf3, Grk4, Dnaja1, LOC500877, Ap3b1, Spg7, Cables2, Rpl17, Blmh, Epha2, Usp54,
Fabp12, Fam229b, Stim1, Hist1h2ac, Acad9, Gckr, Gmppa, F7, Aplf, Agpat1, Ocln, Dctn4, Nek1, Acer2, Ncaph2, Gchfr, Srfbp1, Tmem33, Zfx, Myo5b, Pdia4, Eri2, Thop1, Ankrd23, Nop10,
Spata24, Gfm1, Tmbim6, Akap5, Tsfm, Herpud1, Rnf144b, Shank3, Vps4b, Adam17, Creb3l2, Soat2, Sh3bp4, Nek8, Ift43, Psma7, Pfn3, Dctpp1, Serf1, Myo9b, Rnf11, Pdk2, Tuba1a, Mcm7, Ddx51,
Klhdc9, Unc50, Cnih1, Socs2, Sdhc, Cisd3, Orc4, Naa50, Atrnl1, Fancl, Svbp, Rpl36a, Dnai4, Tm9sf3, Setd1a, Anxa5, Cpsf3, Arl14ep, Ly6e, Ptpn21, Pdia3, Entpd7, Bhmt2, Txnrd3, Tmem198,
Smtnl2, Pdap1, Ilk, Mrpl17, Vma12, Ghr, Arhgap11a, Srsf3, Sntb2, Dpysl2, Pycard, Usp28, Sox9, Lipa, Anapc16, Rela, Fip1l1, Mst1, Slc25a1, Acbd5, Malsu1, Ddx50, Myo19, Caap1, Pamr1,
Cebpa, Eif4e2, Il17ra, Pex10, Ppp1cc, Gtf2a1, Bloc1s4, Rnf39, Ltn1, Zswim7, Rab25, C10h17orf100, Cox6a1, Ccndbp1, Ammecr1l, Brd1, Or8j3, Ccdc90b, C15h14orf119, Dbi, Ift27, Hmg20b, Kctd9, Rps6kc1, Dtwd2,
Pik3r4, Ice2, Prpsap1, Mef2a, Fbxo5, Timm13, Pink1, Glyat, Aldh8a1, Siae, Tmem86a, Slc25a47, Tinf2, Nus1, Pcgf5, Itfg1, Snd1, Osgin1, Maea, Tmem68, RT1-A1, Gpank1, Cyp2c55, Vps13a, Selenot,
Pdha1, Ciapin1, Ndfip2, Upp2, Senp2, Trim45, Rpap1, Rpl6, Sik1, Ube3c, Ccdc15, Nudt16, Gpr137, Mtfr2, Lrrc52, Cct4, Fgf21, Mapt, Slc38a2, Ndufa2, Mydgf, Sult1d1, Ccn2, Kgd4, Idua
